Organism: Gallus gallus
Source: miEAA, GO Annotations indirect mature

microRNAs (1):
gga-miR-221-3p

microRNA set: embryonic digestive tract development (GO:0048566)
